Organism: Sus scrofa
Source: Gene Ontology annotations
Aspect: molecular function
Evidence codes: IEA electronic annotation

Genes annotated directly (1):
- HSD17B10 (hydroxysteroid 17-beta dehydrogenase 10): enables, IEA

GO term: isoursodeoxycholate 7-beta-dehydrogenase (NAD+) activity
Catalysis of the reaction: 3-beta,7-beta-dihydroxy-5-beta-cholan-24-oate + NAD+ = 3-beta-hydroxy-7-oxo-5-beta-cholan-24-oate + H+ + NADH.
Identifier: GO:0106282
Parent terms: is a steroid dehydrogenase activity, acting on the CH-OH group of donors, NAD or NADP as acceptor
